# BEDAQUILINE

Organism: Homo sapiens
Source: Probes & Drugs

Targets (14):
- ATP5F1E (ATP synthase F1 subunit epsilon): biochemical pActivity 8.0
- ATPA: inhibitor; drug target
- ATPB: inhibitor; drug target
- ATPC: inhibitor; drug target
- ATPD: inhibitor; drug target
- ATPF: inhibitor; drug target
- ATPFH: inhibitor; drug target
- ATPG: inhibitor; drug target
- HTR1A (5-hydroxytryptamine receptor 1A): biochemical pActivity 4.83
- HTR2A (5-hydroxytryptamine receptor 2A): biochemical pActivity 5.09
- KCNH2 (potassium voltage-gated channel subfamily H member 2): biochemical pActivity 5.8; cellular pActivity 5.99
- NR1I2 (nuclear receptor subfamily 1 group I member 2): biochemical pActivity 4.93
- REP: biochemical pActivity 5.36
- SLC6A3 (solute carrier family 6 member 3): biochemical pActivity 4.54
